Gene list: MP_SMALL_VERTEBRAL_BODY
Species: Mus musculus
Database: MSigDB 2026.2.Mm, Mammalian Phenotype Ontology
Description: decreased size of the main cylindrical portion of the vertebra ventral to the vertebral canal
Exact source: MP:0004670

Members (20):
- Chrd (chordin)
- Tbx6 (T-box 6)
- Ror2 (receptor tyrosine kinase-like orphan receptor 2)
- Bmper (BMP-binding endothelial regulator)
- Notch2 (notch 2)
- Col2a1 (collagen, type II, alpha 1)
- Hgs (HGF-regulated tyrosine kinase substrate)
- Fgfr3 (fibroblast growth factor receptor 3)
- Spry2 (sprouty RTK signaling antagonist 2)
- Thra (thyroid hormone receptor alpha)
- Mir140 (microRNA 140)
- Nkx3-2 (NK3 homeobox 2)
- Pth (parathyroid hormone)
- Mycn (Mycn proto-oncogene, bHLH transcription factor)
- Foxc2 (forkhead box C2)
- Lasp1 (LIM and SH3 protein 1)
- Cacna2d2 (calcium channel, voltage-dependent, alpha 2/delta subunit 2)
- Pax1 (paired box 1)
- Foxc1 (forkhead box C1)
- Col1a1 (collagen, type I, alpha 1)
